# delta1-pyrroline-5-carboxylate synthetase (NADP+) activity

Organism: Sus scrofa
Source: Gene Ontology annotations
Aspect: molecular function
Evidence codes: IEA electronic annotation

Catalysis of the reaction: ATP + H+ + L-glutamate + NADPH = ADP + L-glutamate 5-semialdehyde + NADP+ + phosphate.

Genes annotated directly (1):
- ALDH18A1 (aldehyde dehydrogenase 18 family member A1): enables, IEA

Identifier: GO:0017084
Synonyms: D1-pyrroline-5-carboxylate synthetase activity
Parent terms: is a oxidoreductase activity, acting on the aldehyde or oxo group of donors, NAD or NADP as acceptor
